Organism: Homo sapiens
Source: miEAA, miRPathDB GO Molecular function mature

microRNAs (3):
hsa-miR-324-5p, hsa-miR-210-3p, hsa-miR-23a-3p

microRNA set: L-lactate dehydrogenase activity
